Gene list: KLF6
Species: Homo sapiens
Database: Harmonizome dataset Pathway Commons Protein-Protein Interactions
Description: Kruppel-like factor 6. This gene encodes a member of the Kruppel-like family of transcription factors. The zinc finger protein is a transcriptional activator, and functions as a tumor suppressor. Multiple transcript variants encoding different isoforms have been found for this gene, some of which are implicated in carcinogenesis. [provided by RefSeq, May 2009] (NCBI Entrez Gene Database, 1316)
Link: http://www.ncbi.nlm.nih.gov/gene/1316
Set type: interacting protein
Association: protein-protein associations from low-throughput or high-throughput protein-protein interaction data
Measurement: association by data aggregation

Genes (20):
- PNO1 (partner of NOB1 homolog)
- NR0B2 (nuclear receptor subfamily 0 group B member 2)
- KLF4 (KLF transcription factor 4)
- LCOR (ligand dependent nuclear receptor corepressor)
- APOM (apolipoprotein M)
- NOP56 (NOP56 ribonucleoprotein)
- POLA2 (DNA polymerase alpha 2, accessory subunit)
- NUFIP1 (nuclear FMR1 interacting protein 1)
- GTF3C1 (general transcription factor IIIC subunit 1)
- E2F1 (E2F transcription factor 1)
- APP (amyloid beta precursor protein)
- TAF9 (TATA-box binding protein associated factor 9)
- EHMT2 (euchromatic histone lysine methyltransferase 2)
- CCND1 (cyclin D1)
- UBC (ubiquitin C)
- CELSR2 (cadherin EGF LAG seven-pass G-type receptor 2)
- TP53 (tumor protein p53)
- HDAC3 (histone deacetylase 3)
- FBL (fibrillarin rRNA 2'-O-methyltransferase)
- SP1 (Sp1 transcription factor)
